MYBL1 (MYB proto-oncogene like 1)
Homo sapiens, ChEA3 tissue library, endocrine glands

Content: genes co-expressed with the factor in samples of this tissue

Co-expressed genes (300):
CCNA2 CENPF ANLN TOP2A CENPI TPX2 KIF20A NCAPH ARHGAP11A SACK1D ASPM CDCA2 TTK KIF4A KIF14 CEP55 NCAPG MKI67 CDCA8 RACGAP1 CENPE KIF11 UHRF1 SHCBP1 RAD54B
KIF2C CSE1L MYBL2 POLQ KIFC1 KIF18B CIP2A TSR1 ALX4 FIGNL1 HMMR EXO1 SMC4 SKA3 KIF15 ZWINT DLGAP5 FANCI ECT2 TUBB NCAPD2 DEPDC1 KIF23 MAD2L1 C18orf54
CCNB2 PRKDC LMNB1 RP11-564D11.3 ENO1 SAPCD2 PDCD11 MCM4 NCEH1 DDX21 TMPO ESPL1 PHF19 HJURP ASIC5 TUBA1C ZIC2 NUF2 KPNB1 DSCC1 KIF20B RP11-381E24.1 FEN1 SLC17A3 GBX2
FLNA INCENP HSPA8 NOL11 SPAG5 BMAL2 AC013444.1 IQGAP3 DDX18 SRPK1 LMNB2 TRIP13 BCO1 AURKA PLK1 NDC1 TAS2R2 RAD51AP1 PAICS RUMY4 AC243687.1 RGS20 MTFR2 NYX SLC7A5
GINS1 ABCA12 POP1 ERCC6L TYMS MGAT5B LBR POLR3G CDC25C DHFR HSP90AA1 SLCO1B1 CDC45 AC125634.1 GOLGA8UP B4GALNT1 SNX18P7 FOXM1 TACC3 CKAP2L DNMT1 ADAMTS3 PRC1 NKX2-5 RP13-1032I1.10
PKM MCM2 CCNB1 ANKRD33B PGAM1 CH17-296N19.1 NIBAN1 PLK4 CKAP2 TCF19 RRAS2 ZWILCH CDKN2A PLK2 ALPK2 DEPDC1B RP11-96O20.4 AC114776.1 ILF2 SUPT16H SLCO1B7 MYH16 CATSPERQ HAVCR1 TFDP1
NPM1 CES1P2 PLEC GALNT14 KRT81 WWTR1 RHBDL3 MSANTD3 WNT10B DDX39A KPNA2 GPR45 MELK IRAK1 TM4SF19-DYNLT2B RP13-644M16.5 NUP188 CDCA4 NRAS ZNF488 UCK2 MIS18BP1 IKBIP RP11-125O5.2 PSRC1
SLCO1B3 NUDCD1 MTHFD2 INTS8 HNF1B RP11-356M20.1 B3GALT5 CTB-60B18.15 CCNF NCAPG2 FAM81A XPO1 ABCF2 JPT2 NOLC1 CDCA5 AC005363.9 TSPY5P PAX2 H2AC3P COTL1 VCAN RP11-989E6.13 LY6K ACTL8
IARS1 ELFN2 FOSL1 H2AX ARMC1 BTG4 ABCE1 NBN SERTAD4 KIRREL1 RP5-903E17.2 FJX1 IPO4 LRRN4 AC007325.3 AC023491.1 CAD TOPBP1 CDC6 E2F8 PABPC1 COLGALT1 RP11-49I11.3 HS3ST3A1 URB2
CENPM TEX15 UBASH3B ANP32E PRR11 RP11-805F19.4 TFAP2A ERCC2 TM4SF18 SET RUMY3 TUBA1B RP11-318K12.1 IPO9 VIRMA PARP1P1 MCMBP BRCA2 NEK6 TCEA1 CDKN3 NSD2 SLC7A1 OR1F1 CENPU
SLC1A5 RUVBL1 ARF6 DARS2 NEIL3 CENPA PKN3 IGSF23 RP13-685P2.7 LRP12 RP11-49I11.2 MCM6 RAD54L RP11-40F6.1 CEP85 GGH PRIM1 GPR15 TGS1 BTBD16 EIF3B DHFRP1 SULT1C3 CHAF1A MYC
PSMD11 KCNMA1 EPRS1 NCAPD3 CDCA7 MPZL1 YBX1 HSPH1 ZMYM1 CNN2P1 GNRHR2P1 USP1 TIMELESS TICRR SSR3 LIN9 WNT7B STIL PDSS1 ARL4C PTDSS1 ASAP1 DCBLD2 FLG TAF1A
